Organism: Mus musculus (genes given as human orthologs)
Source: Harmonizome dataset MPO Gene-Phenotype Associations
Set type: phenotype
Association: gene-phenotype associations from phenotyping studies of knockout mice
Measurement: association by various assays depending on phenotype

Genes (16):
CRYGD, GGT1, HIP1, CRYAA, NRCAM, MAF, SIX5, CRYBB2, CRYGA, DMD, SREBF2, CRYGB, SELENOF, LIM2, CRYGC, GJA8

Gene list: nuclear cataracts
a lens opacity located in the dense, central part of the lens (Mammalian Phenotype Ontology, MP_0010254)
Link: http://www.informatics.jax.org/searches/Phat.cgi?id=MP:0010254
